FIBIN (Homo sapiens): relations recorded in curated interaction databases

FIBIN interacts with ADAM19 (BioGRID) [PMID 33961781]; ADAM9 (BioGRID) [PMID 33961781]; ADAMTS7 (BioGRID) [PMID 33961781]; AGPAT1 (BioGRID) [PMID 33961781]; ARSK (BioGRID) [PMID 33961781]; BDNF (BioGRID) [PMID 33961781]; BMP1 (BioGRID) [PMID 33961781]; BMP8B (BioGRID) [PMID 33961781]; CACNA2D2 (BioGRID) [PMID 33961781]; CALML5 (BioGRID) [PMID 33961781]; CDSN (BioGRID) [PMID 33961781]; CELSR1 (BioGRID) [PMID 33961781]; CHID1 (BioGRID) [PMID 33961781]; CHPF2 (BioGRID) [PMID 33961781]; CHRD (BioGRID) [PMID 33961781]; CHST12 (BioGRID) [PMID 33961781]; CHST14 (BioGRID) [PMID 33961781]; CNTNAP3 (BioGRID) [PMID 33961781]; CNTNAP3B (BioGRID) [PMID 33961781]; EDEM3 (BioGRID) [PMID 33961781]; FLG (BioGRID) [PMID 33961781]; FOXRED2 (BioGRID) [PMID 33961781]; GALNT18 (BioGRID) [PMID 33961781]; GALNT2 (BioGRID) [PMID 33961781]; GUSB (BioGRID) [PMID 33961781].
FIBIN interacts with HSPA5 (BioGRID) [PMID 33961781]; IGF1R (BioGRID) [PMID 33961781]; IKBIP (BioGRID) [PMID 33961781]; JAG2 (BioGRID) [PMID 33961781]; KLHL13 (BioGRID) [PMID 33961781]; KLHL9 (BioGRID) [PMID 33961781]; LAMB1 (BioGRID) [PMID 33961781]; LAMB2 (BioGRID) [PMID 33961781]; LRIG2 (BioGRID) [PMID 33961781]; MAN2A1 (BioGRID) [PMID 33961781]; MAN2A2 (BioGRID) [PMID 33961781]; MAN2B1 (BioGRID) [PMID 33961781]; MAN2B2 (BioGRID) [PMID 33961781]; MAP7D1 (BioGRID) [PMID 33961781]; MEGF8 (BioGRID) [PMID 33961781]; MELK (BioGRID) [PMID 33961781]; METRN (BioGRID) [PMID 33961781]; MGAT5 (BioGRID) [PMID 33961781]; NAAA (BioGRID) [PMID 33961781]; OLFM2 (BioGRID) [PMID 33961781]; P3H3 (BioGRID) [PMID 33961781]; P3H4 (BioGRID) [PMID 33961781]; PBXIP1 (BioGRID) [PMID 33961781]; PCSK6 (BioGRID) [PMID 33961781]; PCSK9 (BioGRID) [PMID 33961781].
FIBIN interacts with PLAU (BioGRID) [PMID 33961781]; PLXNA1 (BioGRID) [PMID 33961781]; PLXNA3 (BioGRID) [PMID 33961781]; POTEE (BioGRID) [PMID 33961781]; PTPRU (BioGRID) [PMID 33961781]; SBSN (BioGRID) [PMID 33961781]; SCARA3 (BioGRID) [PMID 33961781]; SDF2L1 (BioGRID) [PMID 33961781]; SEMA3C (BioGRID) [PMID 33961781]; SEMA4B (BioGRID) [PMID 33961781]; SEMA4G (BioGRID) [PMID 33961781]; SLCO1A2 (BioGRID) [PMID 33961781]; SQSTM1 (BioGRID) [PMID 33961781]; TGFB1 (BioGRID) [PMID 33961781]; TMEM131 (BioGRID) [PMID 33961781]; TMEM132A (BioGRID) [PMID 33961781]; TRHDE (BioGRID) [PMID 33961781]; TTC13 (BioGRID) [PMID 33961781]; TTC17 (BioGRID) [PMID 33961781].